Meniere's disease
Caenorhabditis elegans, Alliance of Genome Resources disease annotations

A vestibular disease characterized by vertigo, low-pitched tinnitus and hearing loss.

Identifier: DOID:9849
Synonyms: auditory vertigo; auditory vertigos; Aural Vertigo; Meniere's Syndrome; Meniere disease; Menieres Disease
Parent terms: is a endolymphatic hydrops
Evidence codes: IEA electronic annotation

Associated genes (3):
- hsp-1 (Heat shock protein hsp-1): implicated via orthology, IEA based on HSPA1A (Hsa)
- mthf-1 (putative methylenetetrahydrofolate reductase (NADPH)): implicated via orthology, IEA based on MTHFR (Hsa)
- ptpn-22 (Protein-tyrosine-phosphatase): implicated via orthology, IEA based on PTPN22 (Hsa)
